RAD51
Homo sapiens, miEAA, miRTarBase mature

microRNAs (145):
- hsa-miR-874-5p
- hsa-miR-6779-5p
- hsa-miR-921
- hsa-miR-6767-3p
- hsa-miR-514b-5p
- hsa-miR-4676-5p
- hsa-miR-7106-5p
- hsa-miR-6746-5p
- hsa-miR-6722-3p
- hsa-miR-590-3p
- hsa-miR-372-5p
- hsa-miR-7847-3p
- hsa-miR-4537
- hsa-miR-6785-5p
- hsa-miR-3926
- hsa-miR-6790-3p
- hsa-miR-3689b-3p
- hsa-miR-4726-3p
- hsa-miR-4710
- hsa-miR-5571-3p
- hsa-miR-1207-5p
- hsa-miR-498-5p
- hsa-miR-25-3p
- hsa-miR-4294
- hsa-miR-3934-5p
- hsa-miR-1271-3p
- hsa-miR-6847-3p
- hsa-miR-214-5p
- hsa-miR-508-5p
- hsa-miR-3689a-3p
- hsa-miR-564
- hsa-miR-371a-5p
- hsa-miR-6780a-5p
- hsa-miR-3192-5p
- hsa-miR-5690
- hsa-miR-4775
- hsa-miR-6073
- hsa-miR-6499-3p
- hsa-miR-558
- hsa-miR-6747-3p
- hsa-miR-6727-3p
- hsa-miR-363-3p
- hsa-miR-7977
- hsa-miR-3174
- hsa-miR-6811-3p
- hsa-miR-4722-3p
- hsa-miR-6849-3p
- hsa-miR-6808-5p
- hsa-miR-107
- hsa-miR-548s
- hsa-miR-373-5p
- hsa-miR-32-5p
- hsa-miR-455-3p
- hsa-miR-1915-3p
- hsa-miR-6893-5p
- hsa-miR-92a-3p
- hsa-miR-1909-3p
- hsa-miR-766-3p
- hsa-miR-1224-3p
- hsa-miR-384
- hsa-miR-6771-3p
- hsa-miR-7855-5p
- hsa-miR-6502-5p
- hsa-miR-1228-3p
- hsa-miR-4279
- hsa-miR-6819-3p
- hsa-miR-4267
- hsa-miR-3190-5p
- hsa-miR-4487
- hsa-miR-367-3p
- hsa-miR-4786-5p
- hsa-miR-3925-3p
- hsa-miR-4728-5p
- hsa-miR-4735-5p
- hsa-miR-124-3p
- hsa-miR-6821-3p
- hsa-miR-34a-5p
- hsa-miR-7975
- hsa-miR-377-5p
- hsa-miR-1976
- hsa-miR-1273h-5p
- hsa-miR-6799-5p
- hsa-miR-513c-5p
- hsa-miR-3689d
- hsa-miR-30b-3p
- hsa-miR-149-3p
- hsa-miR-3689c
- hsa-miR-215-5p
- hsa-miR-3160-3p
- hsa-miR-6771-5p
- hsa-miR-197-3p
- hsa-miR-6864-3p
- hsa-miR-770-5p
- hsa-miR-4325
- hsa-miR-92b-3p
- hsa-miR-490-3p
- hsa-miR-4321
- hsa-miR-378a-5p
- hsa-miR-6764-5p
- hsa-miR-155-5p
- hsa-miR-193b-3p
- hsa-miR-891a-3p
- hsa-miR-7854-3p
- hsa-miR-1301-5p
- hsa-miR-192-5p
- hsa-miR-6883-5p
- hsa-miR-6516-5p
- hsa-miR-940
- hsa-miR-328-3p
- hsa-miR-7851-3p
- hsa-miR-764
- hsa-miR-6514-3p
- hsa-miR-122-3p
- hsa-miR-4454
- hsa-miR-219a-1-3p
- hsa-miR-221-3p
- hsa-miR-550a-3-5p
- hsa-miR-3685
- hsa-miR-103a-3p
- hsa-miR-6858-3p
- hsa-miR-23b-3p
- hsa-miR-6840-3p
- hsa-miR-371b-5p
- hsa-miR-6872-3p
- hsa-miR-6877-3p
- hsa-miR-4684-5p
- hsa-miR-92a-1-5p
- hsa-miR-3675-3p
- hsa-miR-769-5p
- hsa-miR-96-5p
- hsa-miR-142-3p
- hsa-miR-3149
- hsa-miR-571
- hsa-miR-616-5p
- hsa-miR-575
- hsa-miR-3672
- hsa-miR-6086
- hsa-miR-6813-3p
- hsa-miR-493-3p
- hsa-miR-212-5p
- hsa-miR-4763-3p
- hsa-miR-7703
- hsa-miR-4712-5p
- hsa-miR-6851-5p
- hsa-miR-550a-5p
